# periventricular heterotopia with microcephaly, autosomal recessive

Organism: Homo sapiens
Source: GenCC gene-disease validity submissions

Genes (1):
- ARFGEF2 (ARF guanine nucleotide exchange factor 2): definitive (autosomal recessive, ClinGen) PMID:14647276 PMID:16320251; strong (autosomal recessive, Labcorp Genetics (formerly Invitae)) PMID:14647276 PMID:19384555; strong (autosomal recessive, G2P) PMID:14647276; strong (autosomal recessive, PanelApp Australia) PMID:23812912 PMID:25160555

Identifier: MONDO:0011966
